Gene set: PMC3743503 F8
Species: Homo sapiens
Database: Enrichr library PFOCR Pathways 2023
Study: PMC3743503
Set type: genes read from a pathway figure of a published paper
Resource: https://pfocr.wikipathways.org/

Genes (13):
- DYRK2 (dual specificity tyrosine phosphorylation regulated kinase 2)
- EGF (epidermal growth factor)
- EGFR (epidermal growth factor receptor)
- EIF2AK1 (eukaryotic translation initiation factor 2 alpha kinase 1)
- EIF2AK2 (eukaryotic translation initiation factor 2 alpha kinase 2)
- EIF2AK3 (eukaryotic translation initiation factor 2 alpha kinase 3)
- ELF2 (E74 like ETS transcription factor 2)
- GRB2 (growth factor receptor bound protein 2)
- GSK3A (glycogen synthase kinase 3 alpha)
- GSK3B (glycogen synthase kinase 3 beta)
- HRAS (HRas proto-oncogene, GTPase)
- MAP2K2 (mitogen-activated protein kinase kinase 2)
- MAPK1 (mitogen-activated protein kinase 1)
